Organism: Gallus gallus
Source: Gene Ontology annotations
Aspect: biological process
Evidence codes: IBA biological aspect of ancestor; IEA electronic annotation

Genes annotated directly (3):
- ABCC1 (ATP binding cassette subfamily C member 1): involved in, IBA
- ABCC5 (ATP binding cassette subfamily C member 5): involved in, IEA
- SLC25A40 (solute carrier family 25 member 40): involved in, IEA

Further genes annotated to more specific terms (1):
- SLC25A39 (solute carrier family 25 member 39)

GO term: glutathione transmembrane transport
A process in which glutathione is transported across a membrane.
Identifier: GO:0034775
Synonyms: glutathione membrane transport; transmembrane glutathione transport
Parent terms: is a glutathione transport; is a tripeptide transmembrane transport
Child terms with annotated genes: glutathione import into mitochondrion (1)
